Disease: X-linked nephrolithiasis type I
Species: Xenopus tropicalis
Database: Alliance of Genome Resources disease annotations
Description: A renal tubular transport disease characterized by proximal renal tubular reabsorptive failure, hypercalciuria, nephrolithiasis, and renal insufficiency with absence of rickets that has material basis in hemizygous or homozygous mutation in the CLCN5 gene on chromosome Xp11.23.
Identifier: DOID:0111798
Synonyms: Nephrolithiasis 1; NEPHROLITHIASIS, X-LINKED RECESSIVE; Nephrolithiasis, X-Linked Recessive, Type 1; NPHL1; Urolithiasis, X-Linked Recessive, Type 1; X-linked nephrolithiasis with renal failure
Parent terms: is a X-linked recessive disease; is a calcium oxalate nephrolithiasis; is a kidney failure; is a renal tubular transport disease
Evidence codes: IEA electronic annotation

Associated genes (1):
- clcn5 (chloride channel, voltage-sensitive 5): implicated via orthology, IEA based on CLCN5 (Hsa)
